Organism: Rattus norvegicus
Source: Rat Genome Database disease ontology annotations
Evidence codes: ISO sequence orthology

Genes annotated directly (1):
- Pfn1 (profilin 1): ISO from ClinVar; ISO from OMIM

Disease: Paget disease of bone 7
A Paget disease of bone that is characterized by persistent and long-lasting active bone resorption, resulting in severe skeletal deformities and high levels of serum alkaline phosphatase and bone turnover markers and that has material basis in heterozygous mutation in the PFN1 gene on chromosome 17p13.
Identifier: DOID:0051099
Synonyms: Paget's disease of bone 7; PAGET DISEASE OF BONE 7, EARLY-ONSET
Parent terms: is a Paget disease of bone
